Organism: Homo sapiens
Source: Rat Genome Database disease ontology annotations
Evidence codes: IAGP association of genotype and phenotype; ISS sequence or structural similarity

Genes annotated directly (2):
- NSD1 (nuclear receptor binding SET domain protein 1): IAGP from ClinVar PMID:25741868
- FOXO3 (forkhead box O3): ISS from MouseDO

Disease: dermoid cyst of ovary
A dermoid cyst that is located in the ovary.
Identifier: DOID:5117
Synonyms: dermoid cyst; ovarian dermoid cyst; ovarian teratoma
Parent terms: is a ovarian benign neoplasm; is a dermoid cyst
